Organism: Homo sapiens
Source: Enrichr library PheWeb 2019
Set type: genes mapped to variants associated with a trait
Resource: http://pheweb.sph.umich.edu/

Genes (26):
- ATP10A (ATPase phospholipid transporting 10A (putative))
- C11orf40 (chromosome 11 putative open reading frame 40)
- CACNA1G (calcium voltage-gated channel subunit alpha1 G)
- CDC73 (cell division cycle 73)
- EPB42 (erythrocyte membrane protein band 4.2)
- FAT4 (FAT atypical cadherin 4)
- GOLM2 (golgi membrane protein 2)
- GSPT2 (G1 to S phase transition 2)
- LEF1 (lymphoid enhancer binding factor 1)
- LGALS13 (galectin 13)
- LRFN5 (leucine rich repeat and fibronectin type III domain containing 5)
- MAGED1 (MAGE family member D1)
- MYO7A (myosin VIIA)
- MYOM1 (myomesin 1)
- NCCRP1 (NCCRP1, F-box associated domain containing)
- NUCKS1 (nuclear casein kinase and cyclin dependent kinase substrate 1)
- NUDT13 (nudix hydrolase 13)
- NXPH1 (neurexophilin 1)
- OR52B4 (olfactory receptor family 52 subfamily B member 4)
- RRM1 (ribonucleotide reductase catalytic subunit M1)
- SHH (sonic hedgehog signaling molecule)
- SLC26A7 (solute carrier family 26 member 7)
- SPRED2 (sprouty related EVH1 domain containing 2)
- STIM1 (stromal interaction molecule 1)
- TMEM18 (transmembrane protein 18)
- UBR1 (ubiquitin protein ligase E3 component n-recognin 1)

Set: Rheumatic disease of the heart valves
